GO term: steroid hormone binding
Species: Bos taurus
Database: Gene Ontology annotations
Description: Binding to a steroid hormone.
Identifier: GO:1990239
Parent terms: is a steroid binding; is a hormone binding
Aspect: molecular function
Evidence codes: IEA electronic annotation

Genes annotated directly (3):
- ATP1A2 (ATPase Na+/K+ transporting subunit alpha 2): enables, IEA
- GPER1 (G protein-coupled estrogen receptor 1): enables, IEA
- NR3C1 (nuclear receptor subfamily 3 group C member 1): enables, IEA
